# Immune thrombocytopenic purpura

Organism: Homo sapiens
Source: DisGeNET, all sources
Class: Disease or Syndrome

Score 0.3 or more (2):
FCGR2C, ADAMTS13

Score 0.1 to 0.3 (46):
- CTLA4 (cytotoxic T-lymphocyte associated protein 4)
- MS4A1 (membrane spanning 4-domains A1)
- FOXP3 (forkhead box P3)
- CD19 (CD19 molecule)
- FAS (Fas cell surface death receptor)
- STAT3 (signal transducer and activator of transcription 3)
- TNFRSF13B (TNF receptor superfamily member 13B)
- ICOS (inducible T cell costimulator)
- KRAS (KRas proto-oncogene, GTPase)
- STAT1 (signal transducer and activator of transcription 1)
- TNFRSF13C (TNF receptor superfamily member 13C)
- ACP5 (acid phosphatase 5, tartrate resistant)
- ADA (adenosine deaminase)
- FASLG (Fas ligand)
- CASP10 (caspase 10)
- CD81 (CD81 molecule)
- CR2 (complement C3d receptor 2)
- FCGR2A (Fc gamma receptor IIa)
- FCGR3A (Fc gamma receptor IIIa)
- GALC (galactosylceramidase)
- IFNG (interferon gamma)
- IL4 (interleukin 4)
- IL7R (interleukin 7 receptor)
- IL10 (interleukin 10)
- ITGA2B (integrin subunit alpha 2b)
- CIITA (class II major histocompatibility complex transactivator)
- MPL (MPL proto-oncogene, thrombopoietin receptor)
- NFKB1 (nuclear factor kappa B subunit 1)
- NFKB2 (nuclear factor kappa B subunit 2)
- PNP (purine nucleoside phosphorylase)
- NRAS (NRAS proto-oncogene, GTPase)
- PRKCD (protein kinase C delta)
- RFX5 (regulatory factor X5)
- RFXAP (regulatory factor X associated protein)
- SMPD1 (sphingomyelin phosphodiesterase 1)
- THPO (thrombopoietin)
- TNF (tumor necrosis factor)
- TPO (thyroid peroxidase)
- TPP2 (tripeptidyl peptidase 2)
- KDM6A (lysine demethylase 6A)
- ZAP70 (zeta chain of T cell receptor associated protein kinase 70)
- KMT2D (lysine methyltransferase 2D)
- RFXANK (regulatory factor X associated ankyrin containing protein)
- TNFSF12 (TNF superfamily member 12)
- ARHGEF1 (Rho guanine nucleotide exchange factor 1)
- RASGRP1 (RAS guanyl releasing protein 1)

Score below 0.1, mostly text-mined (290):
IL2, IL18, TNFSF13B, IL17A, IL1B, IL22, IL21, DNMT3B, FCGR2B, IL6, TGFB1, HLA-DRB1, ITGB3, LTA, HAVCR2, CD86, CD40, FCGRT, GP1BA, IL1RN, IL2RA, ISG20, ABCB1, IL17D, KRT20,
IL17F, IL27, CD40LG, CD72, CSF2, FCGR1A, FCGR1BP, GATA3, GP9, NR3C1, HLA-A, IL11, NCAM1, CXCL12, SELP, SYK, CXCR4, MSC, IL18BP, HPSE, CD274, GP6, RBM45, HT, PRB2,
ABO, APOH, TNFRSF17, CD34, CD44, CD47, CD69, CDKN2B, CNR2, CRP, DNMT3A, FCGR3B, GATA2, GEM, CXCR3, GZMB, HLA-DOA, HOXD13, HES1, IL1A, CXCL10, KIR2DL2, KIR3DL1, KIR3DL2, LEP,
NOTCH1, PDCD1, PTEN, CCL2, VWF, TNFSF13, MBD4, CXCL13, ACSBG1, PTPN22, IL37, IGHV3-69-1, IGHJ4, IL23A, MYDGF, RAPH1, IL33, NLRP3, IL23R, MIR146A, KIR2DS2, ACTN1, ADAM10, ADRB3, JAG1,
AHCY, ANXA1, AR, STS, BCL2, BCL6, BID, CXCR5, BMI1, CAMP, CASP3, RUNX1, RUNX3, CD28, CD38, ENTPD1, CD68, CD70, CCR3, CCR5, CCR6, CX3CR1, DDX5, DECR1, EPHB2,
FCER1G, FCN2, FGF2, FKBP5, GATA4, GCHFR, GP5, GRN, HIF1A, HLA-B, HLA-DPB1, HLA-DRB3, HOXA5, HOXB4, IFNB1, IGH, IKBKB, IL1R1, IL2RB, IL4R, IL5, CXCL8, IL9, IL10RA, IL12A,
IL16, IDO1, INSRR, IRF4, ITGA2, JAK2, KIR2DL3, KIR2DS1, KIR2DS3, KIR2DS5, KLRD1, LGALS9, SMAD7, MAP6, MBL2, MDM2, MIF, MMP9, MNAT1, MRC1, MT-CO1, MT-CO2, MYH9, NAP1L1, NELL1,
NOTCH2, SERPINE1, MAPK1, MAPK8, PTGS1, PTGS2, PTPRC, RHD, ROS1, S100A8, CCL11, CCL18, SELE, SIAH2, SLC7A4, TRIM21, RO60, STAT4, TBXT, TRBV20OR9-2, TRGV1, TRGV2, TG, THBD, TIMP3,
TLR4, TNFAIP3, TP53, TRAF6, TNFSF4, TNFRSF4, VDR, VEGFA, RNF112, EOS, ARHGEF5, CDR3, GATD3, GFI1B, IKBKG, NRP1, CDK5R1, VNN1, TIMELESS, BCL10, MBD2, F2RL3, CD83, SCAMP1, SCAMP2,
OPTN, TSHZ1, TCIRG1, IKZF1, SEMA4D, ATG7, ANP32B, MRPL28, CXCR6, MALT1, SUB1, CUL9, TBC1D9, HAVCR1, IGHV3OR16-7, IGHV4-28, IGHJ6, DLL1, TRDV3, TRDV2, TRDV1, NXT1, PYCARD, TBX21, MBL3P,
CLEC1B, RTEL1, TRIT1, MEG3, CXCL16, HPSE2, CARD9, GGCT, TRPM8, CDCA5, DNMT3AP1, MIR106B, MIR125A, MIR130A, MIR142, MIR183, MIR195, MIR200C, MIR212, MIR221, MIR33A, MIR99A, MIR382, MIR409, MIR92B,
CARMN, CCR2, MIR765, MIR1185-2, MIR3162, MIR3125, MICA, COMMD3-BMI1, IFNG-AS1, LOC102723407, GATD3B, LOC102724971, UPK3B, MTCO2P12, H3P9

UMLS: C0398650
